Familial Behcet-Like Autoinflammatory Syndrome
Rattus norvegicus, Rat Genome Database disease ontology annotations

Identifier: DOID:9005986
Parent terms: is a autoinflammatory disease
Child terms with annotated genes: familial Behcet-like autoinflammatory syndrome 1 (1); Autoinflammatory Disease, Familial, Behcet-Like-3 (1); AUTOINFLAMMATORY SYNDROME, FAMILIAL, X-LINKED, BEHCET-LIKE 2 (1)
Evidence codes: ISO sequence orthology

Genes annotated directly (1):
- Tnfaip3 (TNF alpha induced protein 3): ISO from ClinVar PMID:25741868

Further genes annotated to more specific terms (2):
Elf4, Rela
